# Vital Capacity

Organism: Homo sapiens
Source: Enrichr library PhenGenI Association 2021
Set type: genes mapped to variants associated with a trait
Resource: https://www.ncbi.nlm.nih.gov/gap/phegeni

Genes (170):
COL4A1 TRS-AGA2-4 UBA52P7 LINC01049 ARIH2P1 VIM UPP2 ANK2 ENPP2 MTIF3 RNU5E-2P EBF1 SLC2A13 MIR4643 SUCLG2 TRIM44 TRD-GTC2-10 PIEZO1P1 RN7SKP10 TRIM6 FAM32EP RAC1P5 ACVR1 LINC00470 CAMKK1
TBX3 TMEM181 MIR4475 DROSHA DNLZ KLHL1 KLF12 XKR6 MARK2P12 PRDM9 CCN3 RPL32P13 OR52M1 ISX ARL15 PSMB9 TPRX2 GYS1 RNU6-63P GSTCD ZMIZ1 SYNE1 TARS1 ST8SIA6 LBX1-AS1
UBA6-DT C3orf49 MELK RIMS2 MAML2 CRX SI MIR217 PSMC1P12 FRAS1 COL21A1 SPMIP5 NELL1 MIR4468 RPL6P17 BRINP2 LRMDA C11orf21 VN1R23P CDC123 CALM2P1 COL1A2 ESR1 CERKL PPP2R3A
RPS8P8 GABBR2 KRT18P14 PALMD PPP1R2P1 SNORA70C JAZF1 HLA-DMB HMGB1P1 PLEKHA8 QSOX2 TBX18 RNA5SP56 CASC17 LINC00939 METTL15 KLRF1 GAPDHP72 GABRR1 WWOX ADCY9 NCOA7 LOC102723883 MIR622 NTRK3
DYNC1I1 BMP6 GET1P1 LOC101929558 ARFGEF3 LOC101928704 CD69 SLC44A1 CASC20 RPS6P9 RNA5SP208 BMP2 SEC16B CCDC91 ATP5MC2P2 RIPOR2 MIR1322 PRDM11 OR52B5P PERP LINC01182 MYO10 CTIF FKBP14 EFEMP1
CTNNA3 HMGN1P9 NLRP5 LNX2 ABCA1 PPP1R7 RSRC1 HMGB3P13 FOXK1 MIR1263 OR52T1P TNS1 CDH2 OR52M2P GABRR2 RPS17P12 ST7-OT3 ADGRB3 ASXL3 NEU2 NID1 OR52B6 DCSTAMP MTND4P6 MTERF3
LARGE-AS1 RPL35AP22 MYPN LINC01108 NPNT PNLIPRP2 ASCL2 RBM38 TBXT RPL31P32 HLA-Z RNA5SP384 CDH10 PLPPR4 MAP3K7 KANSL1 PHACTR3 COX6CP3 C11orf40 GALNTL6
